cell to cell adhesion signaling
Homo sapiens, Harmonizome dataset Biocarta Pathways

Link: http://cgap.nci.nih.gov/Pathways/BioCarta/h_cell2cellPathway
Set type: pathway
Association: protein-pathway associations from curated pathways
Measurement: association by literature curation

Genes (12):
- ACTA1 (actin alpha 1, skeletal muscle)
- BCAR1 (BCAR1 scaffold protein, Cas family member)
- CDH1 (cadherin 1)
- CSK (C-terminal Src kinase)
- CTNNA1 (catenin alpha 1)
- CTNNB1 (catenin beta 1)
- PECAM1 (platelet and endothelial cell adhesion molecule 1)
- PTK2 (protein tyrosine kinase 2)
- PTPN11 (protein tyrosine phosphatase non-receptor type 11)
- PXN (paxillin)
- SRC (SRC proto-oncogene, non-receptor tyrosine kinase)
- VCL (vinculin)
